Abnormal circulating calcium-phosphate regulating hormone concentration
Homo sapiens, Human Phenotype Ontology gene annotations

Any deviation from the normal concentration in the blood circulation of a hormone that is involved in the regulation of phosphate and calcium.

Identifier: HP:0100530
Synonyms: Abnormal Ca-PHOS regulating hormone level; Abnormal Ca2+ PO4 regulating hormone level
Parent terms: is a Abnormal circulating hormone concentration; is a Acute phase response
Child terms with annotated genes: Elevated circulating parathyroid hormone level (22); Decreased circulating parathyroid hormone level (9); Increased circulating procalcitonin concentration (2); Abnormal circulating calcitonin concentration (20)

Genes with this phenotype in their diseases (7):
- FAM20A (FAM20A golgi associated secretory pathway pseudokinase): Enamel-renal syndrome (ORPHA:1031, very frequent)
- OCRL (OCRL inositol polyphosphate-5-phosphatase): Oculocerebrorenal syndrome of Lowe (ORPHA:534, frequent)
- TRPV6 (transient receptor potential cation channel subfamily V member 6): Neonatal severe primary hyperparathyroidism (ORPHA:417, very frequent)
- CLDN19 (claudin 19): Primary hypomagnesemia with hypercalciuria and nephrocalcinosis with severe ocular involvement (ORPHA:2196, very frequent)
- CASR (calcium sensing receptor): Neonatal severe primary hyperparathyroidism (ORPHA:417, very frequent)
- AIRE (autoimmune regulator): Autoimmune polyendocrinopathy type 1 (ORPHA:3453, very frequent)
- RNU4ATAC (RNA, U4atac small nuclear): Microcephalic osteodysplastic primordial dwarfism types I and III (ORPHA:2636, very frequent)

Further genes annotated to more specific terms (44):
ADORA2A, AK2, CDC73, CDKN1B, CDKN2B, CLDN16, CYP24A1, CYP27B1, CYP2R1, CYP3A4, DLST, FH, GCM2, GNAS, GNAS-AS1, KIF1B, KL, MAX, MDH2, MEN1, NF1, PDE4D, PHEX, PRKAR1A, PTH,
PTH1R, RET, SDHA, SDHAF2, SDHB, SDHC, SDHD, SEC61A1, SLC25A11, SLC34A1, SLC34A3, SOST, STX16, TBCE, TBX1, TMEM127, UMOD, VDR, VHL
